H zone
Xenopus tropicalis, Gene Ontology annotations

A relatively pale zone traversing the center of the A band of a sarcomere, visible in relaxed muscle fibers; consists of the central portion of thick (myosin) filaments that are not overlapped by thin (actin) filaments.

Identifier: GO:0031673
Synonyms: H band; H disc
Parent terms: is a cellular anatomical structure; part of A band
Aspect: cellular component
Evidence codes: IEA electronic annotation

Genes annotated directly (1):
- dst (dystonin): located in, IEA
